Disease: Liddle syndrome 3
Species: Homo sapiens
Database: GenCC gene-disease validity submissions
Identifier: MONDO:0029132

Genes (1):
- SCNN1A (sodium channel epithelial 1 subunit alpha): limited (autosomal dominant, Ambry Genetics); limited (unknown, Labcorp Genetics (formerly Invitae)) PMID:28710092
